5-aminoimidazole-4-carboxamide-1-β-d-ribofuranoside (AICAR) 
Mus musculus, miEAA, SM2miR mature

microRNAs (30):
mmu-miR-29b-3p, mmu-miR-122-3p, mmu-miR-29c-3p, mmu-miR-17-3p, mmu-miR-148b-3p, mmu-miR-325-3p, mmu-miR-124-3p, mmu-miR-365-3p, mmu-miR-503-5p, mmu-miR-350-3p, mmu-miR-140-3p, mmu-miR-223-3p, mmu-miR-709, mmu-miR-24-3p, mmu-miR-207, mmu-miR-351-5p, mmu-miR-15b-5p, mmu-miR-30e-3p, mmu-miR-875-3p, mmu-miR-151-5p, mmu-let-7f-5p, mmu-miR-669e-5p, mmu-miR-204-3p, mmu-let-7e-5p, mmu-miR-26a-5p,
mmu-miR-466d-5p, mmu-miR-296-5p, mmu-miR-30b-5p, mmu-miR-691, mmu-miR-300-5p
